Organism: Homo sapiens
Source: Enrichr library GeDiPNet 2023
Set type: genes associated with a disease
Resource: http://gedipnet.bicnirrh.res.in/

Genes (122):
- ACE (angiotensin I converting enzyme)
- ACE2 (angiotensin converting enzyme 2)
- ACTA2 (actin alpha 2, smooth muscle)
- ACTN4 (actinin alpha 4)
- ADIPOQ (adiponectin, C1Q and collagen domain containing)
- AGT (angiotensinogen)
- ALB (albumin)
- ALPK1 (alpha kinase 1)
- ANLN (anillin, actin binding protein)
- AOC3 (amine oxidase copper containing 3)
- APOL1 (apolipoprotein L1)
- ARHGAP24 (Rho GTPase activating protein 24)
- AXL (AXL receptor tyrosine kinase)
- CCL2 (C-C motif chemokine ligand 2)
- CCN2 (cellular communication network factor 2)
- CD2AP (CD2 associated protein)
- CDKN1A (cyclin dependent kinase inhibitor 1A)
- CLCN5 (Cl-/H+ antiporter 5)
- CLCNKB (chloride voltage-gated channel Kb)
- CNDP1 (carnosine dipeptidase 1)
- CNDP2 (carnosine dipeptidase 2)
- COL4A1 (collagen type IV alpha 1 chain)
- COL4A5 (collagen type IV alpha 5 chain)
- COQ2 (coenzyme Q2, polyprenyltransferase)
- COQ6 (coenzyme Q6, monooxygenase)
- COQ8B (coenzyme Q8B)
- CRB2 (crumbs cell polarity complex component 2)
- DGKH (diacylglycerol kinase eta)
- DLST (dihydrolipoamide S-succinyltransferase)
- E2F3 (E2F transcription factor 3)
- EDN1 (endothelin 1)
- ELMO1 (engulfment and cell motility 1)
- ELP1 (elongator acetyltransferase complex subunit 1)
- FAH (fumarylacetoacetate hydrolase)
- FH (fumarate hydratase)
- FN1 (fibronectin 1)
- G6PC1 (glucose-6-phosphatase catalytic subunit 1)
- GAS6 (growth arrest specific 6)
- GNAQ (G protein subunit alpha q)
- HAVCR1 (hepatitis A virus cellular receptor 1)
- INF2 (inverted formin 2)
- INS (insulin)
- ITGA3 (integrin subunit alpha 3)
- ITGB4 (integrin subunit beta 4)
- KDR (kinase insert domain receptor)
- KIF1B (kinesin family member 1B)
- KLK1 (kallikrein 1)
- LAGE3 (L antigen family member 3)
- LEPR (leptin receptor)
- LMNA (lamin A/C)
- LMX1B (LIM homeobox transcription factor 1 beta)
- MAX (MYC associated transcriptional regulator X)
- MDH2 (malate dehydrogenase 2)
- MDK (midkine)
- MFN2 (mitofusin 2)
- MIR145 (microRNA 145)
- MPV17 (mitochondrial inner membrane protein MPV17)
- MUC1 (mucin 1, cell surface associated)
- MYH10 (myosin heavy chain 10)
- MYH9 (myosin heavy chain 9)
- MYO1E (myosin IE)
- NARS2 (asparaginyl-tRNA synthetase 2, mitochondrial)
- NFE2L2 (NFE2 like bZIP transcription factor 2)
- NOS2 (nitric oxide synthase 2)
- NOS3 (nitric oxide synthase 3)
- NPHS1 (NPHS1 adhesion molecule, nephrin)
- NPHS2 (NPHS2 stomatin family member, podocin)
- NUP107 (nucleoporin 107)
- NUP133 (nucleoporin 133)
- NUP160 (nucleoporin 160)
- NUP205 (nucleoporin 205)
- NUP85 (nucleoporin 85)
- NUP93 (nucleoporin 93)
- NXF5 (nuclear RNA export factor 5)
- OSGEP (O-sialoglycoprotein endopeptidase)
- PAX2 (paired box 2)
- PCNA (proliferating cell nuclear antigen)
- PLCE1 (phospholipase C epsilon 1)
- PLEC (plectin)
- PON1 (paraoxonase 1)
- PPARG (peroxisome proliferator activated receptor gamma)
- PRKCE (protein kinase C epsilon)
- PTPRO (protein tyrosine phosphatase receptor type O)
- RELA (RELA proto-oncogene, NF-kB subunit)
- REN (renin)
- RET (ret proto-oncogene)
- SCARB2 (scavenger receptor class B member 2)
- SDHA (succinate dehydrogenase complex flavoprotein subunit A)
- SDHAF2 (succinate dehydrogenase complex assembly factor 2)
- SDHB (succinate dehydrogenase complex iron sulfur subunit B)
- SDHC (succinate dehydrogenase complex subunit C)
- SDHD (succinate dehydrogenase complex subunit D)
- SEC61A1 (SEC61 translocon subunit alpha 1)
- SERPINE1 (serpin family E member 1)
- SGPL1 (sphingosine-1-phosphate lyase 1)
- SLC12A3 (solute carrier family 12 member 3)
- SLC25A11 (solute carrier family 25 member 11)
- SLC37A4 (solute carrier family 37 member 4)
- SMARCAL1 (SNF2 related chromatin remodeling annealing helicase 1)
- SOD2 (superoxide dismutase 2)
- SPP1 (secreted phosphoprotein 1)
- SYNPO (synaptopodin)
- TBC1D8B (TBC1 domain family member 8B)
- TGFB1 (transforming growth factor beta 1)
- TGFBI (transforming growth factor beta induced)
- TGFBR2 (transforming growth factor beta receptor 2)
- TINAG (tubulointerstitial nephritis antigen)
- TMEM127 (transmembrane protein 127)
- TNFAIP1 (TNF alpha induced protein 1)
- TP53RK (TP53 regulating kinase)
- TPRKB (TP53RK binding protein)
- TRIM8 (tripartite motif containing 8)
- TRPC6 (transient receptor potential cation channel subfamily C member 6)
- TXNIP (thioredoxin interacting protein)
- VDAC1 (voltage dependent anion channel 1)
- VDAC2 (voltage dependent anion channel 2)
- VEGFA (vascular endothelial growth factor A)
- VHL (von Hippel-Lindau tumor suppressor)
- VPS33A (VPS33A core subunit of CORVET and HOPS complexes)
- WDR73 (WD repeat domain 73)
- WT1 (WT1 transcription factor)
- ZMPSTE24 (zinc metallopeptidase STE24)

Set: Glomerulosclerosis
